Organism: Caenorhabditis elegans
Source: WormEnrichr library KEGG 2019
Set type: genes taking part in a curated pathway

Genes (13):
anmt-1, F17C8.9, gad-3, nadk-2, ndx-9, nmat-1, nmat-2, nnt-1, nprt-1, ntfc-1, pnp-1, qns-1, Y10G11A.1

Gene list: Nicotinate and nicotinamide metabolism
